GO term: chemorepulsion of axon
Species: Homo sapiens
Database: Gene Ontology annotations
Description: The process in which a neuron growth cone is directed to a specific target site in response to a repulsive chemical cue.
Identifier: GO:0061643
Parent terms: is a negative chemotaxis; part of axon guidance; part of cellular response to chemical stimulus
Child terms with annotated genes: chemorepulsion of dopaminergic neuron axon (2)
Aspect: biological process
Evidence codes: IEA electronic annotation; ISS sequence or structural similarity; TAS traceable author statement

Genes annotated directly (3):
- NTN1 (netrin 1): involved in, ISS; IEA
- SEMA3B (semaphorin 3B): involved in, TAS PMID:22998873
- UNC5C (unc-5 netrin receptor C): involved in, ISS; IEA

Further genes annotated to more specific terms (2):
RYK, WNT5A
